Organism: Acinetobacter baumannii AB5075
Source: iModulonDB, dataset precise139
Method: independent component analysis of an RNA expression compendium
Expression variance explained: 0.43%

Member genes:
- pntB (ABUW_3312): NAD(P) transhydrogenase subunit beta [Energy production and conversion]
- pntA2 (ABUW_3313): NAD(P) transhydrogenase subunit alpha [Energy production and conversion]
- pntA1 (ABUW_3314): NAD(P) transhydrogenase subunit alpha [Energy production and conversion]

iModulon: Pnt iModulon
Function: Pnt operon encoding subunits of NADP transhydrogenase
Category: Energy metabolism
